Hoxa13 (homeobox A13) (part 1 of 4)
Mus musculus, UniBind robust binding sites

Method: ChIP-seq peaks with a well-placed motif match, within 1000 bases of a transcription start site; from most of the collection's experiments

Genes with a site, most supported first (9227):
ENSMUSG00000102984 Gm8307 9330175M20Rik Mstn Gm17234 ENSMUSG00000089276 Ctla4 Xrcc5 ENSMUSG00000100444 ENSMUSG00000100457 Gm37423 Gm26685 Disp1 Esr1 ENSMUSG00000089023 ENSMUSG00000112102 Sesn1 Gja1 Gm31763 Gm48025 LOC118567817 Gm25342 Nup107 Grip1os2 Mrpl22
Snord118 ENSMUSG00000064856 Hoxb8 Mrpl45 E030025P04Rik Abca8b Gpr22 Hdac9 1810007C17Rik Mipol1 Rpl17-ps3 Gm15571 Gm25926 Gm48296 Golga5 Cox8c Gm48445 Gm48455 Inhba Gm48624 H2bc14 H4c11 Wrnip1 Ofcc1 Ranbp9
Simc1 Tnpo1 Pde4d Pxk Gm17105 Kbtbd6 Dct Tm9sf2 ENSMUSG00000085615 Gm37815 Cdh12 Has2 Twf1 4930578M01Rik Krt84 Hoxc5 Mir615 AU015336 Gmnc 4930547E14Rik Erg Lix1 Zfp820 Pde9a Zfp870
Lpin2 Ltbp1 C230072F16Rik ENSMUSG00000100345 ENSMUSG00000092816 Ttr Gm16090 Diaph1 Smad4 Gm50415 Sac3d1 Col17a1 ENSMUSG00000117871 Gm37891 Skida1 C230014O12Rik Nr6a1 Marchf7 Hoxd4 Gm13652 ENSMUSG00000100303 Hsd17b12 Mettl15 3110099E03Rik Bmf
Tgm7 Cp Gm42774 Gm38197 Gm30292 Gm42898 Mindy4b-ps Med12l Wdr49 ENSMUSG00000103695 Trim2 Gm25188 Gabpb2 Gm43465 Gm43329 Mir669n Gm42874 Cxxc4 4933401H06Rik Gm4861 0610031O16Rik Zcchc7 ENSMUSG00000073846 Gm11228 Lrrc19
Junos ENSMUSG00000070891 ENSMUSG00000105864 Sema3c Selenoi Gm43811 ENSMUSG00000106469 ENSMUSG00000082420 Limch1 Shisa3 ENSMUSG00000106947 ENSMUSG00000085363 Ppat Hnrnpd Arhgap24 Gm43789 ENSMUSG00000105531 Chchd2l2 Gm26738 ENSMUSG00000106763 Fam3c Rny1 Hoxa4 Hoxa7 Hoxa9
Hoxa11 ENSMUSG00000086427 Atoh1 ENSMUSG00000088699 ENSMUSG00000108076 Itpr1 BC049715 C2cd5 Gm44586 Gm44690 Gm28745 Chaserr AU020206 A530021J07Rik Gm45159 Gm45161 C230038L03Rik Sox6 ENSMUSG00000099232 Ppfia1 Ankrd10 Mir7238 Gm45592 Vps36 Gm45264
Unc13a Tmem184c ENSMUSG00000089148 ENSMUSG00000090778 ENSMUSG00000099664 Zdhhc7 A130014A01Rik Zfp317 Kmt2a ENSMUSG00000110773 Gm37842 Csnk1g1 Ppp2r3a Pfkfb4 Gm38004 Vegfd ENSMUSG00000048538 Gm38008 Sulf1 Gm38089 ENSMUSG00000100910 ENSMUSG00000101093 Gm23453 Mgat4a Gm17970
AI597479 Tgfbrap1 Col3a1 ENSMUSG00000105211 Col5a2 Gm37196 Gm28319 Gm28055 Gm16107 Casp8 Stradb Cdk15 Nop58 9530026F06Rik Cmklr2 Zdbf2 Gm13754 Gm15669 Gm37061 Gm29112 Gm37456 ENSMUSG00000094655 ENSMUSG00000093956 Gm37902 Gm38142
Gm28723 ENSMUSG00000080345 Gm29592 Gm20753 Serpinb13 ENSMUSG00000101846 ENSMUSG00000101791 Gm38248 Zranb3 Gm38026 Gm37868 Gm37064 Gm37954 Gm37293 Gm26936 Gm5833 Dennd1b Gm19891 Gm37096 ENSMUSG00000101011 Pla2g4a Mr1 ENSMUSG00000102964 Gm38256 Gm37328
Gm38329 ENSMUSG00000089353 Fmo2 Prrx1 Gm24940 Mael Fmo9 ENSMUSG00000096310 Slamf7 Fcer1a Ifi202b ENSMUSG00000103634 Gm37463 Gm16585 ENSMUSG00000086350 ENSMUSG00000103636 Lin9 ENSMUSG00000090533 Bpnt1 9330162B11Rik Gm25410 Gm23601 Aig1 Gm32172 Gm20125
ENSMUSG00000111006 Sgk1 ENSMUSG00000094033 Med23 Epb41l2 Samd3 Gm47831 Gm47911 Gm47508 Popdc3 D030045P18Rik Gm47332 Gm47378 Gm47022 Gm48787 Mcm9 Gm47917 Gm47967 ENSMUSG00000112592 4930533K18Rik Gm48024 Or7a39 Gm25657 ENSMUSG00000110847 Rmst
ENSMUSG00000096598 Cradd Gm47708 Dcn Zc3h11d Acss3 Gm22186 Caps2 Gm47522 ENSMUSG00000111883 Rab3ip Gm37852 Gm15961 ENSMUSG00000112846 Gm48435 4930484H19Rik Gm23241 Or6c3 Or6c211 Or6c3b Gm11960 ENSMUSG00000101316 ENSMUSG00000055010 Gm10466 ENSMUSG00000084588
Rtn4 Eml6 Gm12158 Or2y1e Vdac1 Rapgef6 ENSMUSG00000086039 Or5af2 Prss38 ENSMUSG00000083412 Gm12289 Dhx33 Zfp735 ENSMUSG00000108605 Or3a4 Or3a10 Rps12-ps19 Pipox ENSMUSG00000099291 ENSMUSG00000104856 4930556N13Rik Gm11496 ENSMUSG00000064743 Hoxb7 Hoxb6
Krt40 Krt32 Meox1 Nmt1 Gm11712 Arsg ENSMUSG00000081088 Rptoros Reno1 Gm47391 Gm17915 Gm4804 Gm48606 Greb1 Gm48290 Gm49331 Gm48643 Gm48117 Gm7002 Gm48617 Etv1 ENSMUSG00000113092 Gm24069 Gm47373 Gm47368
ENSMUSG00000096349 Baz1a Gm20403 Gm47720 Gm6068 ENSMUSG00000113674 Gm2912 Gm26709 Hif1a Gm28370 Pcnx1 Zfyve1 Gstz1 ENSMUSG00000106091 Gm18500 Foxn3 ENSMUSG00000113817 ENSMUSG00000060375 ENSMUSG00000097451 DQ267101 Gm23508 Gm26922 Gm6988 Ighv10-3 Ighv1-47
Gm9280 Gm48685 Gm47904 ENSMUSG00000114097 ENSMUSG00000076407 Gm18262 Gm18856 Psma2 Mrpl32 B230303A05Rik Zkscan3 H2ac15 H2bc15 ENSMUSG00000105580 H2bc8 H2ac8 ENSMUSG00000104771 Tpi-rs8 Prl3c1 Vmn2r-ps94 Gm48694 ENSMUSG00000114828 ENSMUSG00000114491 Gcnt2 ENSMUSG00000095255
ENSMUSG00000088527 Gm47781 ENSMUSG00000089211 Aspn Gm26651 ENSMUSG00000113737 Gm48623 Uimc1 Kif27 Gm48396 Cts6 Mir3074-1 Mir24-1 Gm47418 Gm47193 Gm4935 Or9s18 Gm3800 Zfp998 ENSMUSG00000114522 Gm48402 ENSMUSG00000096005 ENSMUSG00000114379 Gm17750 Gm47649
Gm29540 Homer1 Gm47210 Gm47577 Gm26559 Trim23 Actbl2 Gm47463 Gm47462 ENSMUSG00000114540 Gm48265 Fam3d ENSMUSG00000114765 ENSMUSG00000091990 Gm49194 Rubie Gm49302 Gm41148 Gm35360 Or4n4 Or11g7 Or11h7 Il17d ENSMUSG00000114948 ENSMUSG00000084465
Fdft1 Adam28 Gm49131 Zfp957 Gm49197 Gm25495 Gm23509 Gm49006 ENSMUSG00000115315 Gm27034 ENSMUSG00000095037 Gm25724 1700128A07Rik Gm48973 ENSMUSG00000115650 1700044C05Rik Mbnl2 Gm9399 Gm49071 Ccdc152 Gm22031 ENSMUSG00000098281 Rpl19-ps6 ENSMUSG00000088156 Gm49100
Gm49113 Gm49127 Cdh10 Gm49685 Cdh18 Gm49191 Klf10 Oxr1 Gm24751 Gm18092 Eny2 Nudcd1 Gm23530 Atad2 4933412E24Rik Gm49066 ENSMUSG00000093529 Eif4b Pcbp2 Hoxc4 D930007P13Rik Gtsf1 Mucl1 Fgd4 ENSMUSG00000089861
Gm44932 Rpl31-ps12 ENSMUSG00000116676 Or2l13b Mir6362 ENSMUSG00000089705 AV205837 ENSMUSG00000083853 Bex6 Wdr53 Fbxo45 1700119H24Rik Gm23518 ENSMUSG00000094139 Gm37508 ENSMUSG00000094605 Cfap44 ENSMUSG00000088083 ENSMUSG00000095977 Pcnp Nit2 Or5k1b Or5k15 Or5k17 Gm45071
Or5h22 Or5ac22 Or5ac25 Pou1f1 ENSMUSG00000116809 ENSMUSG00000102344 Mirlet7c-1 Krtap19-3 Gm49696 Sft2d1 4930506C21Rik Gm49987 Wtap ENSMUSG00000116757 Vmn2r-ps115 Vmn1r232 Vmn1r-ps144 ENSMUSG00000076137 Zfp946 Srrm2 Kctd5 Gm50071 Rhot2 Gm26724 ENSMUSG00000095858
Or2n1e Gm49812 Gm49816 Esp16 Slc25a27 Cyp39a1 ENSMUSG00000117249 ENSMUSG00000093740 ENSMUSG00000089586 Myl12a ENSMUSG00000090168 Birc6 Gm6276 Gm50044 Nrxn1 Gm6751 ENSMUSG00000117642 Crem ENSMUSG00000058567 Gm7599 Osbpl1a Psma8 Gm5688 ENSMUSG00000117346 Srp19
Gm26672 Pcdhga11 Gm15336 Kctd16 Gm50206 Pggt1b ENSMUSG00000046487 Gm8468 Tnfaip8 Gm37337 C330018D20Rik ENSMUSG00000105951 St8sia3os Gm22567 ENSMUSG00000117860 Gm50247 Gm4402 Tcf4 Pard6g ENSMUSG00000097181 Gm50386 Gm50389 ENSMUSG00000098462 ENSMUSG00000109433 Or5b113
ENSMUSG00000109343 Or1s2 Gm32256 Ostf1 ENSMUSG00000047168 Gm41821 Smarca2 Gm20407 Fas Tnks2 Cpeb3 Oga Cyp17a1 Gm30381 Add3 Gm50411 ENSMUSG00000095951 Atp5f1c Kin Gm13321 Nebl ENSMUSG00000065644 ENSMUSG00000089576 Lcn6 Slc25a25
Cntrl Or12k5 Or1b1 ENSMUSG00000082508 Gm18791 Qtman Mir5129 Gm13479 ENSMUSG00000081173 Gm13490 Gm13532 Gm25388 Gm13572 Gm13566 Tbr1 Csrnp3 Gm13616 Gm13618 ENSMUSG00000088066 Gm11084 Atf2 Hoxd9 Gm28793 Hoxd8 ENSMUSG00000052371
Hoxd3 ENSMUSG00000085921 Ctnnd1 Or5aj1-ps1 Or5g25 ENSMUSG00000082577 Or5ap2b Or5m13b Or5m11b ENSMUSG00000050577 Or8u9 Or8k3 Or8k18 Gm20734 ENSMUSG00000111736 Or8z2-ps1 Or8aa1-ps1 Or5t15 Or5aq7 Or10ag58 Or12e7 ENSMUSG00000082908 Or5w13 Or5d18 Or5d3
Or4p7 Or4c101 Or4c112 Or4c118 Or4c119 ENSMUSG00000091703 Gm13799 ENSMUSG00000074981 Gm20638 Gm13942 Gm15130 Or4f52 Or4k35 Or4k37 Or4f7 Or4f15 ENSMUSG00000109033 ENSMUSG00000103562 Ganc Fam227b Acoxl Tmem87b AI847159 Ckap2l Gm14023
Prokr2 ENSMUSG00000081243 9630028H03Rik ENSMUSG00000085504 ENSMUSG00000083274 Snx5 Mgme1 4933406D12Rik Gm22187 Psmf1 Tspyl3 Cbfa2t2 Uqcc1 ENSMUSG00000087445 ENSMUSG00000104628 Emilin3 L3mbtl1 Pigt Pmepa1 Pmepa1os Vapb ENSMUSG00000082543 Gnas 1110015O18Rik ENSMUSG00000103881
Gm37197 ENSMUSG00000088546 Nlgn1 ENSMUSG00000074664 Mir551b Gm37834 Pik3ca Gm43140 Gm43820 D3Ertd751e Sclt1 Elf2 Gm26671 P2ry12 Gm38280 Gm16162 Plch1 Vmn2r-ps12 Vmn2r-ps13 Iqcj Iqschfp Bche Gm8643 Platr10 Gm37685
ENSMUSG00000087123 Rbm46 Ilf2 Gm16740 Setdb1 Golph3l Gm42671 Bola1 Rbm8a 6330549D23Rik Pias3 Gm22505 Gm43462 Gm12485 ENSMUSG00000083546 Phtf1 Gm43585 Gm42721 Gm4540 Lrif1 Ntng1 ENSMUSG00000070360 ENSMUSG00000106562 Arln 4933405D12Rik
Gm43285 Myoz2 ENSMUSG00000077726 ENSMUSG00000088099 ENSMUSG00000074237 D030025E07Rik Elovl6 Cfi Gm36520 Hadh Gm22322 Ppp3ca Gm19080 Pdlim5 ENSMUSG00000105811 Lmo4 Clca3b Gm16215 Prkacb Gm43470 Gm31739 Gm42540 AI606473 Lhx8 Gm11861
Gm24978 ENSMUSG00000088500 ENSMUSG00000078772 Coq3 Gm11904 Gm11923 Cnr1 Smim8 Mob3b Gm12384 ENSMUSG00000088339 Gm12387 Tzmp1 Topors Baat Gm12466 Gm24177 ENSMUSG00000095532 Tlr4 Gm23738 2310002L09Rik Gm11244 Tyrp1 Cntln Gm25811
Gm12629 ENSMUSG00000085209 Tusc1 ENSMUSG00000048747 Prame62 Pde4b ENSMUSG00000083780 Gm12731 Ift25 Mir6397 Eps15 Cyp4a30b Mknk1 Mast2 Phc2 ENSMUSG00000089199 Gm13016 Gm13059 Dhrs3 Gm13224 Gm13222 ENSMUSG00000106658 Akap9 Gm43031 Gm42680
ENSMUSG00000089244 Speer8-ps1 Gm42975 Gm28710 Galnt11 ENSMUSG00000054116 Rbm33 Gm19457 Gm43659 ENSMUSG00000106896 Gm43377 Gm15796 C1qtnf7 Gm43022 Gm42966 ENSMUSG00000105136 Mir218-1 Gm42767 Gm23896 Gm43281 Gm42735 ENSMUSG00000093400 Dcun1d4 Gm15982 Fip1l1
Cracd ENSMUSG00000103529 ENSMUSG00000095594 Gm16054 ENSMUSG00000106746 Tecrl Gm43567 Ugt2a3 Ccng2 ENSMUSG00000104736 Gm24279 Gm38413 Mrps18c Helq Gm43511 ENSMUSG00000097877 Gm26519 Gm32736 Gm26872 Btbd8 Gm5563 Acad12 Pitpnm2os1 Fzd10os Fzd10
Zan Zkscan1 Gm48029 Ccz1 ENSMUSG00000093856 Zkscan5 ENSMUSG00000107154 Calcr Gm20714 ENSMUSG00000084418 Gm5110 ENSMUSG00000098845 Mir6370 Gm42583 ENSMUSG00000107223 Gm14540 Svopl ENSMUSG00000106827 Clec5a Gm18964 Gm35216 Gm43874 Gm44141 ENSMUSG00000098536 ENSMUSG00000099068
5730596B20Rik Gm29430 ENSMUSG00000102373 Gm44434 Creb5 Vmn1r4 Gm20673 Gm20672 Gm44410 Gm43896 Gm25205 Vmn1r39 Igkv8-26 Igkv8-18 Usp39 ENSMUSG00000107440 Gm5995 Gm44235 Gm44209 M1ap Lbx2 A430078I02Rik ENSMUSG00000092767 Cntn3 Gm26022
Gm44436 ENSMUSG00000108038 Rps27a-ps3 2310001H17Rik Gm47861 Clec9a Klrk1 Klrh1 ENSMUSG00000107557 Gm55414 ENSMUSG00000108066 Tas2r107 Tas2r114 Gm34224 H4c16 Gm43969 Lmo3 Plekha5 Kcnj8 Gm44312 Gm31108 ENSMUSG00000087852 Gm44270 Prkcg Gm44585
Vmn1r71 ENSMUSG00000080705 Sult2a7 Crxos Gm26473 V1rd19 Zfp61 Kctd15 Gm28076 ENSMUSG00000100905 2610021A01Rik Klk1 Gm44822 Nell1os Gm42402 Mir6238 Gm44562 Klf13 Mtmr10 Gm44667 Pgpep1l ENSMUSG00000099853 Gm44738 ENSMUSG00000030636 Stard5
Gm16638 Or5ae1 Vmn2r66 Vmn2r-ps69 Gm18779 ENSMUSG00000092401 Vmn2r-ps87 Nox4 Gm44677 Rrm1 Or51g1 Or52z13 Or52ac1 Or56b1 Or5p53 Gm9064 Gm45378 ENSMUSG00000089467 ENSMUSG00000108359 Ccp110 Gm32916 Fbrs Ate1 Zranb1 ENSMUSG00000110282
Echs1 Gm6471 Gm44909 Gm45074 BB014433 Gm45274 ENSMUSG00000103925 ENSMUSG00000110345 Gm45772 Gm24929 Gm45388 Wdr17 Glra3 ENSMUSG00000110000 Hand2 Hand2os1 Gm45636 Anxa10 Gm45589 Apela Gm45886 Npy1r Gm45880 Psd3 Eps15l1
Gm45779 ENSMUSG00000049891 1700092C02Rik Gm27006 Inpp4b Il15 Lonp2 Gm5913 ENSMUSG00000065819 Tango6 Gm16118 Gm37609 Gm23275 Cwf19l2 Casp4 Birc2 ENSMUSG00000111209 Gm47029 Mre11a Ankrd49 Fat3 Or7e166 Fbxl12os Gm48069 Gm37192
Or8b35 Or8c20 Or8g23 Or8g20 Or8g36 Or10d3 Or10d4b Or8g55 Mir100hg Atp5mg ENSMUSG00000111082 Pou2af1 ENSMUSG00000032048 Nrg4 Gm47176 Gm23344 ENSMUSG00000094411 Gm38111 Gm27232 Gm37611 Gm37326 Atosa Gm27155 Gm27158 Mto1
ENSMUSG00000059422 Elovl4 Gm38230 Gm37941 Gm17944 Gm47165 Tfdp2 Gm18914 Gm37568 Gm37284 Setd2 Pdcd6ip Slc22a14 Cck Gm14867 ENSMUSG00000070258 Fundc1 Btbd35f25 ENSMUSG00000098271 Cd40lg Arhgef6 Smim9 ENSMUSG00000109459 Gm9785 ENSMUSG00000082174
ENSMUSG00000083432 ENSMUSG00000082354 Gm45194 Tex16 Armcx4 B230119M05Rik Arhgap6 ENSMUSG00000079806 Gm37323 St18 Vxn Snord87 Tcf24 ENSMUSG00000095780 Cspp1 Gm29663 Gm29570 Eya1 Ube2w Gm38342 Gm28755 Crisp4 ENSMUSG00000089914 Mcm3 Paqr8
Gm28064 Gm7658 Gm37580 Gm38286 ENSMUSG00000101301 Gm37051 Gm37077 Gm37602 Spata31e2 Gm37426 Dst Tsga10 Lrtm3 ENSMUSG00000101567 Gulp1 ENSMUSG00000100530 ENSMUSG00000094968 Tmeff2 Nabp1 Gm31812 Nab1 Osgepl1 Gm37370 ENSMUSG00000100372 Gm29016
1700122D07Rik Gm38125 Gm18829 Ica1l Gm15464 Rpl31-ps24 Map2 Unc80 Gm38387 Spag16 Gm16236 Gm28818 Gm5528 Arpc2 Ctdsp1 Vil1 Ttll4 ENSMUSG00000099364 Gm28071 Gm37262 Gm37645 Gm47955 Gm45908 Glrp1 4930440C22Rik
Gm37642 ENSMUSG00000095955 Gm37171 Ppip5k2 Gm36969 ENSMUSG00000101330 Gm6651 Serpinb11 Serpinb7 Gm24553 Serpinb2 Gm28282 Cdh7 LOC139355246 Gm18182 Mir6346 Gm36982 ENSMUSG00000100525 ENSMUSG00000099574 Mgat5 Ddx59 9230116N13Rik ENSMUSG00000104366 Gm24086 ENSMUSG00000097448
Gm17781 Gm37124 4930590L20Rik Rgs1 ENSMUSG00000088096 Gm38269 Gm18505 Ptgs2os2 Smg7 Teddm2 Tnr Gm36975 Gm37215 Gm38126 Gm37052 Rc3h1 Dnm3os Gm27616 Prrc2c Gm37119 Mpzl1 ENSMUSG00000088618 Dedd Gm37097 ENSMUSG00000088291
ENSMUSG00000095636 Igsf8 Or10j2 Or6k2 Gm25560 Cep170 Gm37960 Akt3 ENSMUSG00000103722 Srp9 Gm37223 Gm34882 5033404E19Rik Gm15508 ENSMUSG00000104394 Gm37929 Kcnk2 Prox1 ENSMUSG00000094131 Gm38036 ENSMUSG00000103597 Cr1l Akap12 Ipcef1 Katna1
ENSMUSG00000101621 Adgb Gm48406 Gm23044 ENSMUSG00000096790 Gm8330 Ect2l Ccdc28a ENSMUSG00000096977 Gm48483 Gm48563 Pde7b Ahi1 Gm47634 Taar4 Gm53002 Akap7 2310057J18Rik ENSMUSG00000111542 ENSMUSG00000111427 Cenpw Gm48094 Gm19073 Gm47842 Sult3a2
Gm26341 ENSMUSG00000111753 ENSMUSG00000065870 Snord3a ENSMUSG00000089186 Ccdc162 Cep57l1 Prdm1 Popdc1 ENSMUSG00000110843 Gm47380 Gm47018 Gm6991 Ascc3 Nepn ENSMUSG00000112552 Gm19395 Gm47644 Asf1a Gm25602 ENSMUSG00000112345 Gm48055 Gm9129 Lims1 Ccdc138
BB019430 Gm23223 Gm53043 ENSMUSG00000112411 1110002J07Rik Gm26576 Reep3 Egr2 Gm24172 Mrln Gm47946 Gm15647 Gm47045 Gm15397 Mcm3ap Ybey ENSMUSG00000112864 Csnk1g2 Gng7 ENSMUSG00000094683 Rtcb Gm26357 Mybpc1 Gm48108 Gm25390
ENSMUSG00000098979 Gm47344 ENSMUSG00000097689 Nr2c1 Gm16155 Gm37631 Rlig1 Rassf9 ENSMUSG00000098173 Gm22339 Brcc3dc Gm36935 Gm47337 Gm47339 Nap1l1 Gm6808 Kcnc2 D630029K05Rik Cpsf6 Gm34045 Grip1 Mir763 Gm37505 ENSMUSG00000093030 ENSMUSG00000112237
Slc16a7 Os9 Gm23819 Myl6 Or6c203 Or6c207 Or6c35 Or6c208 Or6c1b Or6c75 Or6c66b Or6c88 ENSMUSG00000094702 Or6c65 Or6c215 Or6c70 Or6c217 ENSMUSG00000107399 Or6c219 Or6c33 Or10i1-ps1 Or9k2b Tespa1 Sfi1 Gm12735
ENSMUSG00000082658 ENSMUSG00000084310 Osbp2 Gm11961 Znrf3 Gm11969 Spmip7 Gm37818 ENSMUSG00000103828 Sertad2 ENSMUSG00000084362 B3gnt2 ENSMUSG00000082294 Gm12082 ENSMUSG00000083990 Chac2 Gm38061 Smim23 ENSMUSG00000099902 ENSMUSG00000069913 Insyn2b Gm12127 Gm12132 Gm12144 Gm12161
ENSMUSG00000076031 Sgcd Zfp62 Or2y14 Or2y13 Gm12194 Rufy1 ENSMUSG00000093734 Gm12207 Sparc ENSMUSG00000084223 ENSMUSG00000087120 ENSMUSG00000086674 ENSMUSG00000086490 Myh4 ENSMUSG00000085348 Arhgef15 ENSMUSG00000081333 2810408A11Rik Neurl4 Smim48 Med31 ENSMUSG00000084599 Gm24143 Gm12332
Tsr1 Gm24989 Supt6 Sdf2 Gm11204 Tefm ENSMUSG00000086971 Gm48434 ENSMUSG00000084666 Synrg Mir301 Rnf43 ENSMUSG00000085972 Lpo Gm11498 Hoxb13 Hoxb5os Hoxb3os Pip4k2b Mir8102 Lasp1 Krt222 Krt39 Krtap1-3 Krtap2-21
Krt35 Dnajc7 ENSMUSG00000065251 ENSMUSG00000065944 Gjc1 ENSMUSG00000082706 Mettl2 ENSMUSG00000088702 Ern1 ENSMUSG00000093133 1700025D23Rik Rpl38 Gga3 Mrps7 Sec14l1 Gm11770 Bahcc1 ENSMUSG00000085501 Nploc4 Sirt7 Mir6936 ENSMUSG00000112404 ENSMUSG00000111898 ENSMUSG00000073233 Gm32828
Gm48794 Ddx1 ENSMUSG00000096163 Gm26449 ENSMUSG00000099215 ENSMUSG00000113930 Gm22303 ENSMUSG00000116815 Gm48896 Rsad2 Gm47860 Gm29542 Prkar2b ENSMUSG00000065645 ENSMUSG00000114064 ENSMUSG00000113064 Agmo Gm48713 Gm24434 Gm18116 Gm17024 Lrrn3 Gm47374 Gm15902 Gm43517
Gm40418 Scfd1 Gm47431 Gm47553 Eapp ENSMUSG00000088389 Gm48835 ENSMUSG00000097443 Mia2 ENSMUSG00000098820 Gm48258 Klhl28 Gm25970 Rps29 ENSMUSG00000099021 ENSMUSG00000105788 ENSMUSG00000106279 ENSMUSG00000099250 ENSMUSG00000105145 ENSMUSG00000105398 Sav1 Actr10 ENSMUSG00000077785 Gm48653 Cdc50b
Gm48823 Fut8 ENSMUSG00000112150 Ccdc196 Gm48230 Pals1 Tmem229b Vti1b Rad51b Smoc1 Med6 ENSMUSG00000064714 ENSMUSG00000075973 ENSMUSG00000106297 Gm48806 Gm18619 Gm6190 Gm18388 Ston2 ENSMUSG00000113236 Gm40598 ENSMUSG00000112598 Gm47567 ENSMUSG00000113341 Eml5
Gm48585 Gm47260 Serpina3m 3110009F21Rik ENSMUSG00000097381 E330035G20Rik ENSMUSG00000102528 Ighv1-67 Gm49602 Macc1 Gm48681 Akr1c6 Akr1c20 Gm35413 Gm46401 Gm47514 Pitrm1 ENSMUSG00000114017 Gm47826 Gm5445 Gm2544 Tbce Gm26129 Gm48338 Gm48496
ENSMUSG00000076746 Trgj2 Gpr141b Or2w1 Mir1983 Vmn1r188 Vmn1r193 Vmn1r-ps101 Vmn1r203 Vmn1r210 Abt1 H4c8 Gm11335 H2bc7 H2ac7 H3c4 ENSMUSG00000105924 H4c4 H2bc4 H2ac6 ENSMUSG00000104997 H4c3 Gpld1 Gm47883 ENSMUSG00000082236
Prl3a1 Sox4 Gm48662 1700018A04Rik Cdyl Gm48707 Gm49144 Gm29458 Gm49350 Gm47994 Txndc5 ENSMUSG00000114638 Gm23972 Tfap2a Gm26877 ENSMUSG00000092835 Gm15813 Gm33115 Gm33630 A330076C08Rik Dtnbp1 A330033J07Rik Ptpdc1 Ogn Syk
Nfil3 Gm34022 Faf2 Gm47816 Ddx46 Neudnr Mir6369 ENSMUSG00000084451 Gm48701 Gm47603 ENSMUSG00000089854 ENSMUSG00000102282 Gm30709 Gm47003 Fam240b Cntnap3 Gm17938 Gm8227 Gm48302 ENSMUSG00000114605 Gm38349 Gm8371 Arrdc3 Gm48156 ENSMUSG00000098245
Rasa1 ENSMUSG00000089940 Rps23 ENSMUSG00000091419 Atg10 A830009L08Rik Gm22778 ENSMUSG00000084452 Ankrd34b Gm30155 ENSMUSG00000093106 ENSMUSG00000114056 Zbed3 Polk Gfm2 Nsa2 Gm48049 Gm35215 Gm47052 Gm48452 Gm24261 ENSMUSG00000084860 Rnf180 3830408C21Rik Gm48684
ENSMUSG00000114475 ENSMUSG00000098836 ENSMUSG00000099323 Gm48879 Gm49564 4921509O07Rik Gm47464 Gm47558 Hmgcs1 Mnd1-ps Gm48594 Gm8438 Or2t1 ENSMUSG00000114419 Gm48781 ENSMUSG00000093814 Nid2 Rtraf Gng2 Usp54 Kat6b Dusp13b Gm47907 Gm2178 Arf4
Gm18398 Ankrd28 Oxnad1 ENSMUSG00000090459 Mapk8 Gm24998 Gm49202 Gm25204 Gm23909 Nrg3os Gm49183 Gnpnat1 Gm48986 Gm49310 ENSMUSG00000089187 Or4k5 Or4k6 Rnase6 Vmn2r-ps111 Vmn2r-ps110 Gm5622 Gm26328 Trav4-4-dv10 Dad1 Gm43305
Haus4 Cpap Pspc1 ENSMUSG00000089840 Gm48447 Phf11c Mir719 C1qtnf9 Tnfrsf19 ENSMUSG00000114642 Vmn1r-ps136 ENSMUSG00000098967 ENSMUSG00000098914 Gm47952 Gm47202 Gm41177 Zfp395 Pbk Scara3 Gm38409 Gm49290 Cog3 Slc25a30 Gm25517 Gm49047
Gm49060 Gm25115 ENSMUSG00000115664 Gm49199 ENSMUSG00000089120 Gm25886 ENSMUSG00000115292 Gm48967 Gm24770 Rpl36a-ps1 Gm24345 Gm34589 Scel 4930432J09Rik Gm48974 Gm19146 ENSMUSG00000065102 ENSMUSG00000094312 Mir18 Mir19a Mir20a Mir17 Mir17hg Cldn10 Gm5089
Selenop Dab2 ENSMUSG00000089966 Mtmr12 Drosha 6030458C11Rik ENSMUSG00000104911 ENSMUSG00000092919 Gm41276 Cdh9 ENSMUSG00000080596 Gm49138 Gm23980 ENSMUSG00000115204 Retreg1 Gm46506 Dap ENSMUSG00000088062 ENSMUSG00000115276 Stk3 Vps13b Mir875 ENSMUSG00000105494 Gm41300 ENSMUSG00000097679
Mir6951 Gm33251 Gm23665 Csmd3 Mir28c Gm9920 ENSMUSG00000101568 Has2os Anxa13 ENSMUSG00000115062 Gm7708 Gm37947 Tmem71 ENSMUSG00000115969 Rbfox2 Mrtfa Gm20324 Phf21b Gm4825 ENSMUSG00000087737 Lrrk2 9430014N10Rik Or8s8 Olfr278-ps1 Kansl2
ENSMUSG00000090500 Pou6f1 Gm49492 Krt1 Gm24128 Hoxc12 ENSMUSG00000098541 Hoxc11 Hoxc6 ENSMUSG00000102297 Hnrnpa1 Gtsf2 ENSMUSG00000095122 ENSMUSG00000095834 Nmral1 ENSMUSG00000084475 ENSMUSG00000087982 Ifitm7 Spidr Pkp2 ENSMUSG00000084792 Slc7a4 Dgcr6 Or2l13 Or2l5
Ap2m1 Rps10-ps2 Magef1 Senp2 Fetub Eif4a2 Rtp4 Uts2b Gm49756 Gm49712 Dlg1 ENSMUSG00000103847 Tfrc Fyttd1 Mir1947 Zfp148 Mylk Gm25079 Slc49a4 Hspbap1 Gm49653 Stxbp5l ENSMUSG00000098908 Upk1b ENSMUSG00000098472
Zbtb20 Gm19522 Gramd1c Usf3 Gm15640 Gm22576 Myh15 ENSMUSG00000087066 Gm5487 Or5ac17 Riox2 Arl6 ENSMUSG00000045178 Gm49650 Gm18168 Gm49659 Gm49674 Lipi Gm15553 Gm15555 Gm30790 1700063K16Rik Gm37241 Mir99ahg Gm37311
Gm49603 Gm37709 ENSMUSG00000088249 Gm49572 ENSMUSG00000116993 Krtap15-1 Krtap16-3 Krtap6-3 Krtap6-7 Krtap7-1 Krtap11-1 Hunk Urb1 Epcip Olig1 Gm23210 Gm49723 Pigp Ttc3 Gm49953 Itgb2l ENSMUSG00000117039 ENSMUSG00000117000 Gm21926 Gm49221
ENSMUSG00000077789 Gm16168 ENSMUSG00000099797 Gm37402 Tcte2 ENSMUSG00000097379 Lnpep Gm7513 ENSMUSG00000084605 Fpr1 Vmn1r233 Vmn1r236 Zfp995 Zfp943 Zfp942 Zfp947 Zfp944 Zfp758 Gm49955 Gm49956 Vmn2r111 Vmn2r115 ENSMUSG00000109027 ENSMUSG00000095396 Jpt2
Taf11 Gm49801 ENSMUSG00000117007 ENSMUSG00000118119 Tff3 Gm50333 Stk19-ps1 Snord52 Ly6g6d 2310061I04Rik Gm16279 Mir1894 H2-M3 Or1o4 Or2n1c Gm49814 Gm49823 Gm49824 Gm49829 Crisp3 Crisp1 Gm46573 Cenpq Mmut Runx2
Mrps18a Ccnd3 Gm52954 Rftn1 Gm37176 Gm20098 Gm9284 Gm49851 Gm23447 ENSMUSG00000098123 Gm27023 Gm49859 Gm17133 Ralbp1 Gm49871 ENSMUSG00000117335 Gm36201 Tgif1 Gm9320 Gm31328 Gm26749 Gm50099 Gpatch11 Srsf7 Ttc39d
ENSMUSG00000099014 Gm50045 ENSMUSG00000073371 ENSMUSG00000096415 Calm2 Gm50056 ENSMUSG00000098740 Gm9410 Gm50089 Mtpap Gm49986 Ccny Gm50078 Gm19052 Mir133a-1 Gm50067 Riok3 Lama3 Gm29200 ENSMUSG00000117536 ENSMUSG00000117530 Gm10036 ENSMUSG00000084643 Cdh2 ENSMUSG00000088350
ENSMUSG00000117504 Gm23674 ENSMUSG00000117526 Rit2 ENSMUSG00000095685 Gm26658 Gm25396 Etf1 Snora74a ENSMUSG00000104863 Gm50371 ENSMUSG00000117942 Gm38097 Gm10544 Pcdhb2 Pcdhb7 Pcdhgb1 ENSMUSG00000099488 Nr3c1 Rbm27 Gm4013 Jakmip2 Gm10267 Npy6r Mcc
Arl14epl Gm5095 ENSMUSG00000088904 Gm52973 Lox ENSMUSG00000088617 Spmip10 Gm50200 ENSMUSG00000086607 Gm26038 Pde6a Fbxo38 Spink10 Gm19076 ENSMUSG00000118163 Lman1 Psmg2 Cep76 Mir7219 ENSMUSG00000098060 Mir6357 Mbd2 Ark2c A330094K24Rik Slc14a2
4931439C15Rik Ctdp1 ENSMUSG00000118254 ENSMUSG00000117888 ENSMUSG00000117842 ENSMUSG00000118200 Gm5691 Gm50267 Gm50204 ENSMUSG00000051133 Stip1 Lbhd1 Gm49403 Gm50320 Or4d6 Or5an11 Or5an6 Or5b12 Or5b107 Or5b3 ENSMUSG00000108887 Or5b121 ENSMUSG00000108974 Or5b122 ENSMUSG00000109285
Or10w1 Or10q1 Or9i2 Tle4 Smc5 ENSMUSG00000058927 Zng1 4931403E22Rik Pdcd1lg2 A930007I19Rik Ermp1 Mbl2 Cstf2t Gm42723 Cyp2c50 Pgam1 Gm16541 ENSMUSG00000117880 Hpse2 ENSMUSG00000117958 Fbxw4 ENSMUSG00000096704 Cfap58 ENSMUSG00000117697 ENSMUSG00000098916
Tcf7l2 Gm50279 Gm50285 Csf2ra Gm22005 Cdnf ENSMUSG00000086018 ENSMUSG00000082795 Gm13221 Mir669h Gm37766 ENSMUSG00000102553 Gm13316 Gm36930 Arl5b Nsun6 Mllt10 Gm25147 Commd3 Gm13357 Acbd5 ENSMUSG00000081519 ENSMUSG00000065798 Bmyc Qsox2
Gm25541 Gm13421 Sptan1 Dync2i2 Abl1 ENSMUSG00000085463 ENSMUSG00000089596 Or1j14 Or12k7 ENSMUSG00000077756 Mir5128 Zeb2 Zeb2os ENSMUSG00000098566 Gm13466 Gm13469 ENSMUSG00000083866 Gm13481 Fmnl2 Gm14035 Kcnj3 Mir195b Scn2a Gm13619 Scn1a
Gm13604 4932414N04Rik Gm13632 Mettl8 Dcaf17 Rapgef4 ENSMUSG00000085439 6430710C18Rik Wipf1 Gm28640 Ttn Zfp385b ENSMUSG00000083284 ENSMUSG00000086436 ENSMUSG00000080979 Zswim2 Calcrl Timm10 Or5ak24 Or9b2-ps1 Olfr1007-ps1 Or9g3 Or2ah1 Or5m13 Or5m5
Or5m8 Gm13722 Olfr1041-ps1 Or8k20 Or5j3 Or8k53 Or5t7 Or8k3b Or8h9 Or8h10 Or5t16 Or5aq6 Or10ag52 Or12e8 Or12e9 Or12e10 ENSMUSG00000082227 Or9m1 Or9m1b Or5d35 Or4p22 Or4c102 ENSMUSG00000081948 Or4c103 Or4a66
